microRNA set: FXR2
Species: Homo sapiens
Database: miEAA, TransmiR Transcription factors precursor

microRNAs (23):
- hsa-mir-6791
- hsa-mir-6074
- hsa-mir-4748
- hsa-mir-638
- hsa-mir-769
- hsa-mir-548aw
- hsa-mir-4727
- hsa-mir-4503
- hsa-mir-5088
- hsa-mir-3940
- hsa-mir-1249
- hsa-mir-7978
- hsa-mir-6799
- hsa-mir-606
- hsa-mir-4999
- hsa-mir-5692b
- hsa-mir-6883
- hsa-mir-6793
- hsa-mir-3650
- hsa-mir-3162
- hsa-mir-640
- hsa-mir-3677
- hsa-mir-940
